# ADAMTSL1

Organism: Homo sapiens
Source: miEAA, miRTarBase mature

microRNAs (17):
hsa-miR-132-3p hsa-miR-25-3p hsa-miR-3202 hsa-miR-3689d hsa-miR-377-5p hsa-miR-4533 hsa-miR-6079 hsa-miR-6086 hsa-miR-6133 hsa-miR-6134 hsa-miR-6851-5p hsa-miR-6880-5p hsa-miR-6894-5p hsa-miR-7154-3p hsa-miR-765 hsa-miR-766-5p hsa-miR-7847-3p
